Lecithin Acyltransferase Deficiency
Homo sapiens, Harmonizome dataset DisGeNET Gene-Disease Associations

Link: https://www.disgenet.org/browser/0/1/0/C0023195
Set type: disease
Association: gene-disease associations curated from genetic association studies
Measurement: genetic association by data aggregation from genome-wide association and other genetic association studies

Genes (8):
AGT, APOA1, LMF1, LCAT, ABCA1, GPR162, UCP1, APOA2
